Bag4
Mus musculus, miEAA, NPInter mature

microRNAs (8):
- mmu-miR-351-5p
- mmu-miR-574-3p
- mmu-miR-125a-3p
- mmu-miR-6394
- mmu-miR-6367
- mmu-miR-670-3p
- mmu-miR-186-3p
- mmu-miR-125b-2-3p
